Organism: Canis lupus familiaris
Source: Gene Ontology annotations
Aspect: biological process
Evidence codes: ISS sequence or structural similarity

Genes annotated directly (1):
- CNTFR (ciliary neurotrophic factor receptor): involved in, ISS

GO term: negative regulation of oligodendrocyte progenitor proliferation
Any process that stops or decreases the rate or extent of oligodendrocyte progenitor proliferation.
Identifier: GO:0070446
Synonyms: negative regulation of oligodendrocyte precursor proliferation
Parent terms: is a negative regulation of gliogenesis; is a regulation of oligodendrocyte progenitor proliferation; is a negative regulation of neural precursor cell proliferation
Regulates: negatively regulates oligodendrocyte progenitor proliferation
